# enamel knot

Organism: Mus musculus
Source: Alliance of Genome Resources curated wild-type expression
Aspect: anatomical structure

Genes expressed here (71):
- Ano3 (anoctamin 3): (TS22, RNA in situ) PMID:19059364
- Apcdd1 (adenomatosis polyposis coli down-regulated 1): (TS23, RNA in situ) PMID:26170146; (TS22, RNA in situ) PMID:26170146; 1 more
- Axin2 (axin 2): (TS22, knock-in reporter) PMID:19653310
- Bcl11b (B cell leukemia/lymphoma 11B): (TS22, immunohistochemistry) PMID:19251658; (TS24, immunohistochemistry) PMID:19251658
- Bmp2 (bone morphogenetic protein 2): (TS22, RNA in situ) PMID:8808404; (TS22, RNA in situ) PMID:11203701; 2 more
- Bmp4 (bone morphogenetic protein 4): (TS21, RNA in situ) PMID:20123092; (TS22, RNA in situ) PMID:9486790; 6 more
- Bmp7 (bone morphogenetic protein 7): (TS21, RNA in situ) PMID:8808404; (TS22, knock-in reporter) PMID:27178071; 2 more
- Bsg (basigin): (TS22, immunohistochemistry) PMID:27075451
- Cav1 (caveolin 1, caveolae protein): (TS22, immunohistochemistry) PMID:27075451
- Cdh1 (cadherin 1): (TS22, immunohistochemistry) PMID:14997319
- Cdh3 (cadherin 3): (TS22, immunohistochemistry) PMID:14997319
- Cdkn1a (cyclin dependent kinase inhibitor 1A): (TS21, RNA in situ) PMID:20123092; (TS21, RNA in situ) PMID:11023871; 4 more
- Ctnnb1 (catenin beta 1): (TS22, immunohistochemistry) PMID:14997319
- Cxcr4 (C-X-C motif chemokine receptor 4): (TS22, RNA in situ) PMID:23684768
- Dkk3 (dickkopf WNT signaling pathway inhibitor 3): (TS22, RNA in situ) PMID:15759274
- Edar (ectodysplasin-A receptor): (TS22, RNA in situ) PMID:16179481; (TS22, RNA in situ) PMID:11023871; 6 more
- Edaradd (EDAR associated via death domain): (TS23, RNA in situ) PMID:11780064
- Evc2 (EvC ciliary complex subunit 2): (TS22, RNA in situ) PMID:23239958
- Fgf20 (fibroblast growth factor 20): (TS22, RNA in situ) PMID:16123981; (TS21, RNA in situ) PMID:22833125
- Fgf4 (fibroblast growth factor 4): (TS26, RNA in situ) PMID:7848830; (TS24, RNA in situ) PMID:7848830; 7 more
- Fgf9 (fibroblast growth factor 9): (TS22, RNA in situ) PMID:10474167
- Fhl2 (four and a half LIM domains 2): (TS22, immunohistochemistry) PMID:26759258; (TS22, immunohistochemistry) PMID:22461197
- Frg1 (FSHD region gene 1): (TS26, immunohistochemistry) PMID:27234941; (TS24, RNA in situ) PMID:27234941; 1 more
- Fus (fused in sarcoma): (TS22, RNA in situ) PMID:12950080
- Fzd6 (frizzled class receptor 6): (TS22, RNA in situ) PMID:10415363
- Gtf2ird1 (general transcription factor II I repeat domain-containing 1): (TS23, knock-in reporter) PMID:17239664
- Hes1 (hes family bHLH transcription factor 1): (TS21, RNA in situ) PMID:12167404; (TS22, RNA in situ) PMID:12167404
- Irf6 (interferon regulatory factor 6): (TS21, RNA in situ) PMID:16245336; (TS22, RNA in situ) PMID:16245336; 1 more
- Itga6 (integrin alpha 6): (TS22, immunohistochemistry) PMID:11669375
- Itm2a (integral membrane protein 2A): (TS24, RNA in situ) PMID:25079563
- Jag1 (jagged 1): (TS21, RNA in situ) PMID:12167404
- Jup (junction plakoglobin): (TS22, immunohistochemistry) PMID:11878758; (TS22, immunohistochemistry) PMID:11669375
- Lama3 (laminin, alpha 3): (TS22, RNA in situ) PMID:10853832
- Lamc2 (laminin, gamma 2): (TS22, immunohistochemistry) PMID:11669375
- Lef1 (lymphoid enhancer binding factor 1): (TS22, RNA in situ) PMID:15649466; (TS22, RNA in situ) PMID:11203701; 1 more
- Limk2 (LIM domain kinase 2): (TS22, RNA in situ) PMID:27588418
- Map2k1 (mitogen-activated protein kinase kinase 1): (TS22, RNA in situ) PMID:23239958
- Mir193a (microRNA 193a): (TS22, RNA in situ) PMID:22753148
- Mir205 (microRNA 205): (TS22, RNA in situ) PMID:22753148
- Mir206 (microRNA 206): (TS22, RNA in situ) PMID:32722078
- Mir23b (microRNA 23b): (TS22, RNA in situ) PMID:22753148
- Mir363 (microRNA 363): (TS22, RNA in situ) PMID:22753148
- Msx2 (msh homeobox 2): (TS22, RNA in situ) PMID:9486790; (TS22, RNA in situ) PMID:11203701; 4 more
- Mycn (Mycn proto-oncogene, bHLH transcription factor): (TS22, RNA in situ) PMID:10381566
- Myh10 (myosin, heavy polypeptide 10, non-muscle): (TS22, immunohistochemistry) PMID:31393749
- Ndrg1 (N-myc downstream regulated gene 1): (TS22, RNA in situ) PMID:10381566
- Nell1 (NEL-like 1): (TS22, immunohistochemistry) PMID:23264108
- Nfkbia (nuclear factor of kappa light polypeptide gene enhancer in B cells inhibitor, alpha): (TS22, RNA in situ) PMID:23239958
- Notch1 (notch 1): (TS21, RNA in situ) PMID:12167404
- Notch2 (notch 2): (TS22, RNA in situ) PMID:12167404
- Nucleolin (nucleolin multifunctional protein): (TS23, immunohistochemistry) PMID:17562718
- Pdlim7 (PDZ and LIM domain 7): (TS22, immunohistochemistry) PMID:20706776
- Pgk1 (phosphoglycerate kinase 1): (TS24, RNA in situ) PMID:18228199
- Pitx2 (paired-like homeodomain transcription factor 2): (TS22, RNA in situ) PMID:10625557
- Plxnb1 (plexin B1): (TS23, RNA in situ) PMID:15661641; (TS24, RNA in situ) PMID:15661641; 1 more
- Rab23 (RAB23, member RAS oncogene family): (TS22, RNA in situ) PMID:15721142
- Rapgef5 (Rap guanine nucleotide exchange factor (GEF) 5): (TS24, RNA in situ) PMID:31163262
- Rarres2 (retinoic acid receptor responder (tazarotene induced) 2): (TS22, immunohistochemistry) PMID:23053848
- Ror2 (receptor tyrosine kinase-like orphan receptor 2): (TS22, RNA in situ) PMID:21246660
- Runx2 (runt related transcription factor 2): (TS22, immunohistochemistry) PMID:26759258
- Sack1h (scaffolding CK1 anchoring protein H): (TS23, immunohistochemistry) PMID:29676651
- Scube3 (signal peptide, CUB domain, EGF-like 3): (TS22, knock-in reporter) PMID:20957652
- Shh (sonic hedgehog signaling molecule): (TS23, RNA in situ) PMID:11023871; (TS23, RNA in situ) PMID:19394325; 21 more
- Spry2 (sprouty RTK signaling antagonist 2): (TS22, RNA in situ) PMID:34796774
- Tgfb2 (transforming growth factor, beta 2): (TS22, immunohistochemistry) PMID:19109099; (TS24, immunohistochemistry) PMID:19109099
- Tmsb4x (thymosin, beta 4, X chromosome): (TS22, RNA in situ) PMID:24623079
- Wnt10a (WNT family member 10A): (TS21, RNA in situ) PMID:38274045; (TS22, RNA in situ) PMID:38274045; 3 more
- Wnt10b (WNT family member 10B): (TS22, RNA in situ) PMID:9769173; (TS22, RNA in situ) PMID:14699584; 2 more
- Wnt3 (WNT family member 3): (TS22, RNA in situ) PMID:10415363
- Wnt5a (WNT family member 5A): (TS22, RNA in situ) PMID:21879290; (TS25, RNA in situ) PMID:21879290; 2 more
- Wnt6 (WNT family member 6): (TS22, RNA in situ) PMID:10415363

Further genes annotated to more specific terms (38):
Atf6, Becn1, Bmpr1a, Bmpr1b, Bmpr2, Casp3, Ccn2, Dact2, Dnaja1, Dpysl4, Eif2ak3, Ern1, Fgf3, Hsp90aa1, Hspa8, Hspg2, Klf10, Lfng, Lin28a, Lin28b, Map1lc3a, mt-Atp6, Nkx2-3, Notum, Nrp2,
Pcna, Robo1, Rpl21, Sema3a, Sema3c, Slit1, Sox13, Tead1, Tgfb1, Tor1aip2, Wif1, Xbp1, Yap1

Identifier: EMAPA:38091
Parent terms: part of tooth
Child terms with annotated genes: primary enamel knot (49); secondary enamel knot (23); tertiary enamel knot (1)
